GO term: postganglionic parasympathetic fiber development
Species: Xenopus laevis
Database: Gene Ontology annotations
Description: The process whose specific outcome is the progression of the postganglionic portion of the parasympathetic fiber over time, from its formation to the mature structure. The parasympathetic fiber is one of the two divisions of the vertebrate autonomic nervous system. Parasympathetic nerves emerge cranially as pre ganglionic fibers from oculomotor, facial, glossopharyngeal and vagus and from the sacral region of the spinal cord. Most neurons are cholinergic and responses are mediated by muscarinic receptors. The parasympathetic system innervates, for example: salivary glands, thoracic and abdominal viscera, bladder and genitalia.
Identifier: GO:0021784
Parent terms: is a autonomic nervous system development; part of peripheral nervous system development; part of parasympathetic nervous system development
Aspect: biological process
Evidence codes: ISS sequence or structural similarity

Genes annotated directly (1):
- gdnf.L (glial cell derived neurotrophic factor L homeolog): acts upstream of or within, ISS
